# DEMECLOCYCLINE

Organism: Homo sapiens
Source: Probes & Drugs

Targets (16):
- ALDH1A1 (aldehyde dehydrogenase 1 family member A1): biochemical pActivity 4.4
- AMPC: biochemical pActivity 4.7
- AR (androgen receptor): biochemical pActivity 5.58
- AVPR2 (arginine vasopressin receptor 2): inhibitor
- FBXO3 (F-box protein 3): biochemical pActivity 4.85
- FTO (FTO alpha-ketoglutarate dependent dioxygenase): biochemical pActivity 5.86
- GAA (alpha glucosidase): biochemical pActivity 4.4
- HTT (huntingtin): biochemical pActivity 4.6
- IMPA1 (inositol monophosphatase 1): biochemical pActivity 5.4
- KMT2A (lysine methyltransferase 2A): biochemical pActivity 5.5
- MAPT (microtubule associated protein tau): biochemical pActivity 4.7
- MEN1 (menin 1): biochemical pActivity 5.5
- NR1I2 (nuclear receptor subfamily 1 group I member 2): biochemical pActivity 5.29
- POLB (DNA polymerase beta): biochemical pActivity 5.05
- TDP1 (tyrosyl-DNA phosphodiesterase 1): biochemical pActivity 5.3
- TGR: biochemical pActivity 4.4
